Disease: cornea plana
Species: Xenopus tropicalis
Database: Alliance of Genome Resources disease annotations
Description: A corneal disease that is characterized by a flat cornea where the radius of curvature is less than 43 D.
Identifier: DOID:0060287
Synonyms: flat cornea
Parent terms: is a corneal disease
Evidence codes: IEA electronic annotation

Associated genes (1):
- kera (keratocan): implicated via orthology, IEA based on KERA (Hsa), Kera (Mmu)
